# 46,XY complete gonadal dysgenesis

Organism: Xenopus laevis
Source: Alliance of Genome Resources disease annotations
Evidence codes: IEA electronic annotation

A gonadal dysgenesis that is characterized by a normal 46,XY karyotype along with a progressive loss of germ cells on the developing gonads of an embryo.

Associated genes (4):
- dhh.L (desert hedgehog L homeolog): implicated via orthology, IEA based on DHH (Hsa)
- dhh.S (desert hedgehog S homeolog): implicated via orthology, IEA based on DHH (Hsa)
- dhx37.L (DEAH-box helicase 37 L homeolog): implicated via orthology, IEA based on DHX37 (Hsa)
- dhx37.S (DEAH-box helicase 37 S homeolog): implicated via orthology, IEA based on DHX37 (Hsa)

Further genes annotated to more specific terms (16):
- nr5a1.L (nuclear receptor subfamily 5 group A member 1 L homeolog)
- nr0b1.L (nuclear receptor subfamily 0 group B member 1 L homeolog)
- zfpm2.S (zinc finger protein, FOG family member 2 S homeolog)
- map3k1.L (mitogen-activated protein kinase kinase kinase 1 L homeolog)
- nr0b1.S (nuclear receptor subfamily 0 group B member 1 S homeolog)
- akr1c4.S (aldo-keto reductase family 1, member C4 S homeolog)
- sox9.S (SRY-box 9 S homeolog)
- cbx2.L (chromobox 2 L homeolog)
- akr1c2.S (aldo-keto reductase family 1, member C2 S homeolog)
- cyp11a1.S (cytochrome P450 family 11 subfamily A member 1 S homeolog)
- map3k1.S (mitogen-activated protein kinase kinase kinase 1 S homeolog)
- akr1c2.L (aldo-keto reductase family 1, member C2 L homeolog)
- zfpm2.L (zinc finger protein, FOG family member 2 L homeolog)
- nr5a1.S (nuclear receptor subfamily 5 group A member 1 S homeolog)
- cbx2.S (chromobox 2 S homeolog)
- sox9.L (SRY-box 9 L homeolog)

Identifier: DOID:14448
Synonyms: 46,XY DSD/46,XY CGD; 46 XY gonadal dysgenesis; 46, XY Gonadal Sex Reversal; 46,XY sex reversal; Pure Gonadal Dysgenesis 46,XY; Swyer Syndrome
Parent terms: is a gonadal dysgenesis; is a 46, XY Disorders of Sex Development
Child terms with annotated genes: congenital adrenal insufficiency (1); 46,XY gonadal dysgenesis with minifascicular neuropathy (2); 46,XY sex reversal 6 (2); 46,XY sex reversal 9 (2); 46,XY sex reversal 3 (2); 46,XY sex reversal 8 (3); 46,XY sex reversal 7 (2); 46,XY sex reversal 10 (2); 46,XY sex reversal 5 (2); 46,XY sex reversal 2 (2)
